Organism: Homo sapiens
Source: miEAA, GO Annotations indirect mature

microRNAs (166):
hsa-let-7b-5p, hsa-miR-103a-3p, hsa-miR-1226-3p, hsa-miR-1227-3p, hsa-miR-1228-3p, hsa-miR-1228-5p, hsa-miR-1236-5p, hsa-miR-124-3p, hsa-miR-128-3p, hsa-miR-1281, hsa-miR-1295b-3p, hsa-miR-1321, hsa-miR-143-5p, hsa-miR-148b-3p, hsa-miR-155-5p, hsa-miR-15a-3p, hsa-miR-16-5p, hsa-miR-1827, hsa-miR-185-5p, hsa-miR-18a-5p, hsa-miR-193b-5p, hsa-miR-203b-3p, hsa-miR-2116-3p, hsa-miR-216a-3p, hsa-miR-219a-1-3p,
hsa-miR-221-3p, hsa-miR-26b-5p, hsa-miR-27a-3p, hsa-miR-27b-3p, hsa-miR-3074-5p, hsa-miR-30a-5p, hsa-miR-3122, hsa-miR-3147, hsa-miR-3170, hsa-miR-3176, hsa-miR-3180-5p, hsa-miR-329-3p, hsa-miR-335-5p, hsa-miR-3616-3p, hsa-miR-362-3p, hsa-miR-3661, hsa-miR-3671, hsa-miR-3681-3p, hsa-miR-3689d, hsa-miR-377-5p, hsa-miR-381-5p, hsa-miR-3913-5p, hsa-miR-3922-3p, hsa-miR-3929, hsa-miR-3941,
hsa-miR-3944-5p, hsa-miR-4259, hsa-miR-4267, hsa-miR-4270, hsa-miR-4286, hsa-miR-4306, hsa-miR-4428, hsa-miR-4433a-5p, hsa-miR-4436b-3p, hsa-miR-4441, hsa-miR-4463, hsa-miR-4478, hsa-miR-450a-1-3p, hsa-miR-4510, hsa-miR-4530, hsa-miR-4537, hsa-miR-455-3p, hsa-miR-4632-5p, hsa-miR-4644, hsa-miR-4649-3p, hsa-miR-4649-5p, hsa-miR-4691-5p, hsa-miR-4697-3p, hsa-miR-4717-5p, hsa-miR-4719,
hsa-miR-4722-5p, hsa-miR-4733-3p, hsa-miR-4733-5p, hsa-miR-4739, hsa-miR-4747-5p, hsa-miR-4756-3p, hsa-miR-4756-5p, hsa-miR-4757-5p, hsa-miR-4765, hsa-miR-4768-3p, hsa-miR-4778-3p, hsa-miR-485-5p, hsa-miR-492, hsa-miR-500a-5p, hsa-miR-513a-5p, hsa-miR-5186, hsa-miR-5193, hsa-miR-5196-5p, hsa-miR-550b-2-5p, hsa-miR-5704, hsa-miR-571, hsa-miR-603, hsa-miR-606, hsa-miR-6072, hsa-miR-6086,
hsa-miR-6127, hsa-miR-6129, hsa-miR-6130, hsa-miR-6133, hsa-miR-6134, hsa-miR-627-3p, hsa-miR-631, hsa-miR-634, hsa-miR-6499-3p, hsa-miR-6507-5p, hsa-miR-6512-3p, hsa-miR-6513-5p, hsa-miR-6516-5p, hsa-miR-660-3p, hsa-miR-665, hsa-miR-670-3p, hsa-miR-6720-5p, hsa-miR-6729-5p, hsa-miR-6731-5p, hsa-miR-6735-5p, hsa-miR-6744-3p, hsa-miR-6746-5p, hsa-miR-6749-3p, hsa-miR-6754-5p, hsa-miR-6758-5p,
hsa-miR-6760-5p, hsa-miR-6767-3p, hsa-miR-6771-5p, hsa-miR-6791-3p, hsa-miR-6792-3p, hsa-miR-6793-3p, hsa-miR-6799-5p, hsa-miR-6808-5p, hsa-miR-6825-5p, hsa-miR-6829-3p, hsa-miR-6840-3p, hsa-miR-6851-5p, hsa-miR-6855-5p, hsa-miR-6856-5p, hsa-miR-6872-3p, hsa-miR-6873-5p, hsa-miR-6875-3p, hsa-miR-6878-3p, hsa-miR-6879-5p, hsa-miR-6880-5p, hsa-miR-6881-3p, hsa-miR-6884-5p, hsa-miR-6890-5p, hsa-miR-6891-3p, hsa-miR-6893-5p,
hsa-miR-7-5p, hsa-miR-7151-3p, hsa-miR-7151-5p, hsa-miR-7160-5p, hsa-miR-767-5p, hsa-miR-7702, hsa-miR-7843-5p, hsa-miR-7847-3p, hsa-miR-7854-3p, hsa-miR-8064, hsa-miR-8085, hsa-miR-8485, hsa-miR-877-3p, hsa-miR-887-5p, hsa-miR-922, hsa-miR-940

microRNA set: glycine transport (GO:0015816)
